GO term: protein binding (part 16 of 22)
Species: Mus musculus
Database: Gene Ontology annotations
Description: Binding to a protein.
Identifier: GO:0005515
Synonyms: protein amino acid binding
Parent terms: is a binding
Child terms with annotated genes: SNARE binding (113); opsonin binding (22); complement binding (26); farnesylated protein binding (1); G-protein alpha-subunit binding (43); fibronectin binding (40); p53 binding (76); opsin binding (5); dystroglycan binding (14); signaling receptor binding (1476); calmodulin binding (125); lamin binding (18); profilin binding (12); beta-catenin binding (115); cytoskeletal protein binding (1001); transcription factor binding (654); Wnt-protein binding (30); growth factor binding (144); enzyme binding (2388); protein domain specific binding (804); cytokine binding (146); clathrin binding (51); cyclin binding (35); hemoglobin binding (10); GTP-dependent protein binding (27); beta-2-microglobulin binding (26); kininogen binding (4); heat shock protein binding (155); translation initiation factor binding (38); G-protein beta-subunit binding (26); G-protein gamma-subunit binding (3); haptoglobin binding (4); ubiquitin-like protein binding (115); copper-dependent protein binding (3); GTPase activating protein binding (21); apolipoprotein binding (18); very-low-density lipoprotein particle binding (5); inhibin binding (5); nodal binding (5); co-receptor binding (12); histone binding (163); identical protein binding (2563); X11-like protein binding (1); ATP-dependent protein binding (12); laminin binding (32); proteoglycan binding (53); angiostatin binding (4); phosphatidylinositol 3-kinase binding (43); insulin binding (5); insulin receptor substrate binding (15); transmembrane transporter binding (179); S100 protein binding (14); bone sialoprotein binding (1); alpha-catenin binding (12); gamma-catenin binding (14); dynein light chain binding (12); dynein heavy chain binding (15); dynein intermediate chain binding (40); TRAIL binding (3); SMAD binding (87)
Aspect: molecular function
Further genes annotated only to more specific terms: 3836
Evidence codes: IDA direct assay; IGI genetic interaction; IMP mutant phenotype; IPI physical interaction; ISS sequence or structural similarity

Genes annotated directly, continued:
- Ptpn11: enables, IPI with Lilrb4a PMID:10026201; IPI with UniProtKB:P62993 PMID:11432792; IPI with UniProtKB:P62993 PMID:11684012; IPI with Grb2 PMID:11684012; 24 more
- Ptpn12 (protein tyrosine phosphatase, non-receptor type 12): enables, IPI with Pstpip1 PMID:11711533; IPI with Lpxn PMID:12674328; IPI with Ptk2b PMID:12674328; IPI with Pxn (has input Pxn) PMID:14699151; 3 more
- Ptpn13: enables, IPI with Brd7 (has input Brd7) PMID:10526152; IPI with Brd7 PMID:10526152; IPI with Pdlim4 PMID:10826496; IPI with Trip6 PMID:10826496; 2 more
- Ptpn18: enables, IPI with Pstpip1 (has input Pstpip1) PMID:9265651; IPI with Pstpip1 PMID:9804817; IPI with Pstpip2 PMID:9804817
- Ptpn2: enables, IPI with Csf1r PMID:16705167; IPI with Fam220a (has input Fam220a) PMID:26026268
- Ptpn22: enables, IPI with Lpxn PMID:15786712
- Ptpn23: enables, IPI with Grap2 PMID:19523899; IPI with Bicd1 (occurs in perinuclear region of cytoplasm) PMID:32079660
- Ptpn4: enables, IPI with Cd247 PMID:18614237
- Ptpn5: enables, IPI with UniProtKB:Q16539-1 PMID:23932588
- Ptpn6: enables, IPI with Lilrb4a PMID:10026201; IPI with Klrb1b PMID:10229823; IPI with Cd22 PMID:11551923; IPI with UniProtKB:A4HX73 PMID:12384497; 21 more
- Ptpn9: enables, IPI with Nsf PMID:15322554
- Ptpra: enables, IPI with UniProtKB:Q60673 PMID:12364328; IPI with UniProtKB:P00523 PMID:12834342; IPI with Chl1 PMID:18046458; IPI with UniProtKB:P12931 PMID:20158519; 5 more
- Ptprb: enables, IPI with Tek PMID:10557082; IPI with Cdh5 PMID:12234928
- Ptprc: enables, IPI with Lck PMID:8570203; IPI with Prkcsh (has input Prkcsh) PMID:9148925; IPI with Ganab (has input Ganab) PMID:9148925; IPI with Lck PMID:9581568
- Ptprd: enables, IPI with UniProtKB:P59823 (occurs in cell surface) PMID:21940441; IPI with UniProtKB:Q9NZN1 PMID:21940441; IPI with UniProtKB:P59823, Il1rap PMID:25908590; IPI with Slitrk4, Slitrk2 PMID:25989451; 1 more
- Ptprh: enables, IPI with Ceacam20 PMID:26195794
- Ptprm: enables, IPI with Itga3 PMID:14691142
- Ptprn: enables, IPI with Ptpra PMID:12364328; IPI with Ptprn2 PMID:12364328
- Ptprn2: enables, IPI with UniProtKB:Q60673 PMID:12364328
- Ptpro: enables, IPI with UniProtKB:Q99J85 PMID:15673668; IPI with Grb2 PMID:20398064; IPI with Wnt3a PMID:20804755
- Ptprq: enables, IPI with Tprn PMID:37952086
- Ptprr: enables, IPI with UniProtKB:P27361 PMID:10066421; IPI with UniProtKB:P27361 PMID:10419510; IPI with Mapk1 PMID:10419510; IPI with Mapk1 PMID:16148006
- Ptprs: enables, IPI with Vil1 (has input Vil1) PMID:24385580; IPI with UniProtKB:P15311 PMID:24385580
- Ptprz1: enables, IPI with PR:P11627 (has input PR:P11627) PMID:12700241; IPI with Cntn1 (has input Cntn1) PMID:12700241
- Pts: enables, IPI with Gnpat (has input Gnpat) PMID:11591653; IPI with PR:Q8BSQ9 (has input PR:Q8BSQ9) PMID:11591653; IPI with Fndc5 (has input Fndc5) PMID:11591653; IPI with Mid1ip1 (has input Mid1ip1) PMID:11591653
- Ptx3: enables, IPI with Itih1 (has input Itih1) PMID:17675295
- Pum2: enables, IPI with Nanos3 PMID:18089289; IPI with Cpeb3 PMID:22496444
- Pura: enables, IPI with Cdk5 (has input Cdk5) PMID:12972605; IPI with Sp1 (has input Sp1) PMID:15282343; IPI with Smad4 (has input Smad4) PMID:15282343; IPI with Smad2 (has input Smad2) PMID:15282343; 2 more
- Purb: enables, IPI with Sp1 (has input Sp1) PMID:15282343; IPI with Smad4 (has input Smad4) PMID:15282343; IPI with Smad2 (has input Smad2) PMID:15282343; IPI with Smad3 (has input Smad3) PMID:15282343; 3 more
- Pus1: enables, IPI with Rarg (has input Rarg) PMID:15327771
- Pvr: enables, IPI with Cd226 (has input Cd226) PMID:15752754; IPI with PR:P86176 (has input PR:P86176) PMID:21416464; IPI with Cd226 (has input Cd226) PMID:21416464; IPI with PR:P86176 (has input PR:P86176) PMID:24658051; 2 more
- Pvrig: enables, IPI with Nectin2 PMID:26755705
- Pwwp2b: enables, IPI with Hdac1 PMID:34180153; IPI with Brcc3 PMID:34180153; IPI with Hdac2 PMID:34180153; IPI with Rbbp4 PMID:34180153; 5 more
- Pxk: enables, IPI with Atp1b1 PMID:16135750; IPI with Atp1b3 PMID:16135750
- Pxn: enables, IPI with Ilk (has input Ilk) PMID:14699151; IPI with Ptk2 (occurs in focal adhesion; occurs in dendritic spine) PMID:15138291; IPI with Ptk2 (occurs in focal adhesion; occurs in dendritic spine) PMID:16298995; IPI with Limk1 (has input Limk1) PMID:16399995; 5 more
- Pxt1: enables, IPI with Bag6 (has input Bag6) PMID:21460186
- Pycard (PYD and CARD domain containing): enables, IPI with Casp1 (has input Casp1) PMID:15190255; IPI with Aim2 (has input Aim2) PMID:19158679; IPI with Casp1 PMID:22801494; IPI with Nlrp3 PMID:22801494; 7 more
- Pycr3: enables, IPI with Ybx3 (has input Ybx3) PMID:11591653
- Pygl: enables, IPI with Ripk3 (has input Ripk3) PMID:19498109
- Pygo1: enables, IPI with UniProtKB:Q9W0N9 PMID:21399610
- Pygo2: enables, IPI with Wdr5 (has input Wdr5) PMID:19487454
- Qrich2: enables, IPI with Cfap70 PMID:37352829
- Qtrt1: enables, IPI with Qtrt2 PMID:19414587
- Qtrt2: enables, IPI with Qtrt1 PMID:19414587
- Rab10 (RAB10, member RAS oncogene family): enables, IPI with Rims1 (has input Rims1) PMID:12578829; IPI with UniProtKB:P31150 PMID:19570034; IPI with UniProtKB:P50395 PMID:19570034; IPI with Sec16a PMID:27354378; 1 more
- Rab11a (RAB11A, member RAS oncogene family): enables, IPI with PR:Q61410 (has input PR:Q61410) PMID:18656450; IPI with Vps33b PMID:20190753; IPI with UniProtKB:Q62739 (occurs in centrosome) PMID:23435566; IPI with Relch PMID:29514919
- Rab11b: enables, IPI with PR:Q61410 (has input PR:Q61410) PMID:18656450; IPI with UniProtKB:C3VLD3 PMID:22935415; IPI with Relch PMID:29514919
- Rab11fip3: enables, IPI with UniProtKB:Q9Z182 PMID:15883036
- Rab14: enables, IPI with Kif16b PMID:21238925
- Rab15: enables, IPI with Rph3a (has input Rph3a) PMID:12578829
- Rab17: enables, IPI with Srpx (has input Srpx) PMID:19368996
- Rab1a: enables, IPI with C9orf72 PMID:24549040
- Rab21: enables, IPI with UniProtKB:P05556 PMID:16754960; IPI with UniProtKB:P17301 PMID:16754960; IPI with Srpx (has input Srpx) PMID:19368996
- Rab22a: enables, IPI with UniProtKB:Q9H1K0 PMID:16034420
- Rab24: enables, IPI with Srpx (has input Srpx) PMID:19368996
- Rab25: enables, IPI with Med31 (has input Med31) PMID:11591653
- Rab26: enables, IPI with Rims1 (has input Rims1) PMID:12578829
- Rab27a: enables, IPI with Rph3a PMID:11773082; IPI with Exph5 PMID:11773082; IPI with Mlph PMID:11773082; IPI with Sytl3 PMID:11773082; 21 more
- Rab27b: enables, IPI with Rph3al (has input Rph3al) PMID:12578829; IPI with Sytl2 PMID:16716193; IPI with Mlph PMID:18940604
- Rab29: enables, IPI with Lrrk2 (has input Lrrk2) PMID:24510904
- Rab2a: enables, IPI with Garin1b (occurs in flagellated sperm cell) PMID:34714330; IPI with Garin3 PMID:38935810
- Rab2b: enables, IPI with Garin1a, Garin3 PMID:18256213; IPI with Garin1b (occurs in flagellated sperm cell) PMID:34714330; IPI with Garin3 PMID:38935810
- Rab31: enables, IPI with Appl2 PMID:25568335
- Rab32: enables, IPI with Ankrd27 PMID:19403694
- Rab33b (RAB33B, member RAS oncogene family): enables, IPI with UniProtKB:Q08484 PMID:16855591; IPI with Atg16l1 PMID:18448665
- Rab34: enables, IPI with Rilp (has input Rilp) PMID:22275436
- Rab35: enables, IPI with Dennd1a PMID:20159556; IPI with Acap2 PMID:23572513; IPI with Micall1 PMID:23572513; IPI with Dennd1b PMID:26774822
- Rab37: enables, IPI with Rims1 (has input Rims1) PMID:12578829; IPI with Rpgr PMID:38536817
- Rab38: enables, IPI with Ankrd27 (occurs in cytoplasm) PMID:18477474
- Rab39a: enables, IPI with Rassf1 PMID:23294242; IPI with Uaca (occurs in cytoplasm) PMID:23624502
- Rab39b: enables, IPI with Rassf1 PMID:23294242; IPI with Uaca (occurs in cytoplasm) PMID:23624502; IPI with Dlg4 PMID:31651360
- Rab3a: enables, IPI with Rims2 (has input Rims2) PMID:11056535; IPI with Rph3al PMID:11598194; IPI with Rph3a PMID:11773082; IPI with Rab3a PMID:11773082; 7 more
- Rab3b: enables, IPI with Rph3al PMID:11598194; IPI with Rph3al (has input Rph3al) PMID:12578829; IPI with Rims1 (has input Rims1) PMID:12578829; IPI with Rims2 (has input Rims2) PMID:12578829; 1 more
- Rab3c: enables, IPI with Rph3al PMID:11598194; IPI with Rph3al (has input Rph3al) PMID:12578829; IPI with Rims1 (has input Rims1) PMID:12578829; IPI with Rims2 (has input Rims2) PMID:12578829; 1 more
- Rab3d: enables, IPI with Rph3al PMID:11598194; IPI with Rph3al (has input Rph3al) PMID:12578829; IPI with Rims1 (has input Rims1) PMID:12578829; IPI with Rims2 (has input Rims2) PMID:12578829; 2 more
- Rab3ip: enables, IPI with UniProtKB:O75154 PMID:26258637; IPI with UniProtKB:P62491 PMID:26258637
- Rab44: enables, IPI with Vamp8 PMID:33641252; IPI with Coro1c PMID:35743062
- Rab4a: enables, IPI with Rufy1 (has input Rufy1) PMID:11172003
- Rab5a: enables, IPI with Rbsn (has input Rbsn) PMID:20534488; IPI with Eea1 (has input Eea1) PMID:20534488; IPI with Appl2 PMID:25568335; IPI with UniProtKB:Q01968, Inpp5f PMID:25869668
- Rab5b: enables, IPI with UniProtKB:Q5S007 PMID:18445495
- Rab5c (RAB5C, member RAS oncogene family): enables, IPI with Rbsn (has input Rbsn) PMID:20534488; IPI with Eea1 (has input Eea1) PMID:20534488
- Rab5if: enables, IPI with Cox5a PMID:31536960; IPI with Cox7c PMID:31536960; IPI with Coxfa4 PMID:31536960; IPI with Ndufs8 PMID:31536960; 4 more
- Rab6a (RAB6A, member RAS oncogene family): enables, IPI with Erc1 (has input Erc1) PMID:11929610; IPI with UniProtKB:Q8TDW5 PMID:12051743; IPI with Bicdl1 PMID:20360680; IPI with Bicd2 PMID:20360680; 1 more
- Rab6b (RAB6B, member RAS oncogene family): enables, IPI with Bicdl1 PMID:20360680
- Rab7: enables, IPI with Rnf115 PMID:12972561; IPI with Srpx (has input Srpx) PMID:19368996; IPI with Rilp (has input Rilp) PMID:22275436; IPI with Mreg (has input Mreg) PMID:22275436; 5 more
- Rab8a: enables, IPI with Rph3a PMID:11773082; IPI with Sytl4 PMID:11773082; IPI with Rph3al (has input Rph3al) PMID:12578829; IPI with Rims2 (has input Rims2) PMID:12578829; 8 more
- Rab8b: enables, IPI with Otof PMID:17055430; IPI with Micall2 PMID:18094055
- Rab9 (RAB9, member RAS oncogene family): enables, IPI with Hps4 PMID:20048159; IPI with Sgsm1 PMID:25220469; IPI with UniProtKB:O43147 PMID:26620560; IPI with Hps4 PMID:26620560
- Rab9b: enables, IPI with Sgsm1 PMID:25220469
- Rabac1 (Rab acceptor 1 (prenylated)): enables, IPI with UniProtKB:P01112 PMID:11335720; IPI with UniProtKB:P61586 PMID:11335720
- Rabep1: enables, IPI with Rabgef1 (has input Rabgef1) PMID:17341663; IPI with Pkd1 PMID:25405894; IPI with Gga1 PMID:25405894
- Rabgef1: enables, IPI with Rgs14 PMID:10926822; IPI with Hras (has input Hras) PMID:15235600; IPI with Rabep1 (has input Rabep1) PMID:17341663
- Rabggtb: enables, IPI with Chodl PMID:18161010
- Rabl2: enables, IPI with Ift81 (occurs in spermatid; occurs in testis; has input Ift81) PMID:23055941; IPI with Ldhc (occurs in testis; has input Ldhc) PMID:23055941; IPI with Hk1 (occurs in testis; has input Hk1) PMID:23055941; IPI with Hspa4l (occurs in testis; has input Hspa4l) PMID:23055941; 4 more
- Rabl3: enables, IPI with Gphr PMID:32220963
- Rac1: enables, IPI with Tnfrsf12a (has input Tnfrsf12a) PMID:14573547; IPI with Akip1 (has input Akip1) PMID:17227220; IPI with Sod1 PMID:18219391; IPI with Diaph3 PMID:18264091; 13 more
- Rac2: enables, IPI with Diaph3 PMID:18264091
- Rac3: enables, IPI with Arhgdia PMID:15102471; IPI with Ppp1r9a (has input Ppp1r9a) PMID:16525025; IPI with Arhgap31 (has input Arhgap31) PMID:16525025
- Rack1: enables, IPI with Ikbkb PMID:15102471; IPI with UniProtKB:Q9BX84 PMID:18258429; IPI with Vangl2 PMID:21262816; IPI with Park7 (occurs in cerebral cortex neuron) PMID:24947010
- Rad18: enables, IPI with Ube2b (has input Ube2b) PMID:12509447; IPI with Ube2a (has input Ube2a) PMID:12509447; IPI with Ube2b PMID:17720710
- Rad21: enables, IPI with Smc1a, Smc3 PMID:10375619; IPI with Mta3 (occurs in ovary; has input Mta3) PMID:22075476
- Rad23b (RAD23 homolog B, nucleotide excision repair protein): enables, IPI with Ngly1 PMID:15358861; IPI with Xpc (has input Xpc; directly positively regulates damaged DNA binding) PMID:22431748; IPI with Xpc (has input Xpc) PMID:25901318
- Rad50: enables, IPI with Cyren PMID:30017584
- Rad51: enables, IPI with Brca2 (has input Brca2) PMID:11477095; IPI with Mnd1 (has input Mnd1) PMID:11591653; IPI with Brca2 (has input Brca2) PMID:12893777; IPI with Brca2 (has input Brca2) PMID:15359272; 5 more
- Rad51c: enables, IPI with Rad51d (has input Rad51d) PMID:19327148; IPI with PR:Q9EP87 (has input PR:Q9EP87) PMID:19327148
- Rad51d: enables, IPI with Sfpq (has input Sfpq) PMID:20813759; IPI with Xrcc2 (has input Xrcc2) PMID:20813759; IPI with Rad51c (has input Rad51c) PMID:19327148; IPI with Xrcc2 (has input Xrcc2) PMID:19327148
- Rad54l2: enables, IPI with Snurf (has input Snurf) PMID:12058073; IPI with UniProtKB:P03372 PMID:12058073; IPI with UniProtKB:P06401 PMID:12058073; IPI with UniProtKB:P10275 PMID:12058073
- Rad9a: enables, IPI with Bcl2 (has input Bcl2) PMID:15983387; IPI with Atad5 (has input Atad5) PMID:15983387
- Radil: enables, IPI with UniProtKB:Q15058 PMID:23209302
- Raet1b (retinoic acid early transcript beta): enables, IPI with Klrk1 (has input Klrk1) PMID:12645935; IPI with UniProtKB:Q83156 (has input UniProtKB:Q83156) PMID:20166740
- Raet1c: enables, IPI with UniProtKB:Q83156 PMID:20166740
- Raet1d: enables, IPI with UniProtKB:Q83156 PMID:20166740
- Raf1 (Raf1 proto-oncogene, serine/threonine kinase): enables, IPI with Rap1b (has input Rap1b) PMID:14712229; IPI with Kras PMID:15102471; IPI with Sorbs3 (has input Sorbs3) PMID:15836771; IPI with Rock2 (has input Rock2) PMID:16365167; 7 more
- Rag1: enables, IPI with Sf3a2 (has input Sf3a2) PMID:19324890; IPI with Kpna2 (has input Kpna2) PMID:19324890; IPI with Gmeb1 (has input Gmeb1) PMID:19324890; IPI with Rag2 PMID:19396172; 2 more
- Rag2: enables, IPI with Rag1 PMID:19396172; IPI with Rag1 PMID:21149691; IPI with Rag1 PMID:25707801
- Rala: enables, IPI with Rap1a (has input Rap1a) PMID:14712229; IPI with Exoc7 (has input Exoc7) PMID:21148297; IPI with Exoc4 (has input Exoc4) PMID:21148297; IPI with Prkch PMID:21346190; 1 more
- Ralbp1: enables, IPI with UniProtKB:Q06A28 PMID:18287053; IPI with Reps1 PMID:9395447
- Ralgapa1: enables, IPI with Tcf3 (has input Tcf3) PMID:12200424; IPI with Nkiras1 (has input Nkiras1) PMID:25220458; IPI with Nkiras2 (has input Nkiras2) PMID:25220458
- Ralgapa2: enables, IPI with Nkiras1 (has input Nkiras1) PMID:25220458; IPI with Nkiras2 (has input Nkiras2) PMID:25220458
- Ralgds: enables, IPI with Rras2 (has input Rras2) PMID:11788587; IPI with Oog1 (occurs in nucleus) PMID:16580637
- Raly: enables, IPI with Ewsr1 PMID:30354839
- Ran: enables, IPI with Kpnb1 (has input Kpnb1) PMID:11809816; IPI with Ipo5 (has input Ipo5) PMID:11809816; IPI with Kpnb1 PMID:25946333; IPI with Nemp1 PMID:25946333; 1 more
- Ranbp2: enables, IPI with Prkn PMID:16332688; IPI with Cox11 (has input Cox11) PMID:17069463; IPI with 2510002D24Rik PMID:35771867
- Ranbp9: enables, IPI with Ddx4 (has input Ddx4) PMID:14648869; IPI with Fmr1 PMID:15381419; IPI with Mael (occurs in testis; has input Mael) PMID:16787967; IPI with UniProtKB:Q9JI18 PMID:19071120; 3 more
- Rap1a: enables, IPI with Rala (has input Rala) PMID:14712229; IPI with Apbb1ip (has input Apbb1ip) PMID:17403904; IPI with Rassf5 (has input Rassf5) PMID:18596699; IPI with Tbc1d21 PMID:30360518
- Rap1b: enables, IPI with Raf1 (has input Raf1) PMID:14712229
- Rap1gap: enables, IPI with PR:Q69Z36 (has input PR:Q69Z36) PMID:24803656
- Rap2a: enables, IPI with Rgs14 PMID:10926822; IPI with Nedd4 PMID:20159449; IPI with Tnik PMID:20159449
- Rapgef1 (Rap guanine nucleotide exchange factor (GEF) 1): enables, IPI with Crkl (has input Crkl) PMID:12671687; IPI with Crkl (has input Crkl) PMID:12697763; IPI with Crkl (occurs in brain) PMID:25982384; IPI with Grb2 PMID:15102471
- Rapgef3: enables, IPI with Akap6 PMID:23540699
- Rapgef4: enables, IPI with Rims2 (has input Rims2) PMID:12401793; IPI with Pclo (has input Pclo) PMID:12401793; IPI with UniProtKB:P01112 PMID:16316996; IPI with UniProtKB:P61224 PMID:16452984; 1 more
- Raph1: enables, IPI with Evl (has input Evl) PMID:20417104; IPI with Vasp (has input Vasp) PMID:20417104; IPI with Enah (has input Enah) PMID:20417104
- Rara: enables, IPI with Nrip1 PMID:10531331; IPI with Nrip2 (has input Nrip2) PMID:10860982; IPI with Klf5 (has input Klf5) PMID:12101409; IPI with Med1 PMID:16723356; 5 more
- Rarb: enables, IPI with Ing4 PMID:20211142; IPI with Ing4 PMID:31420607
- Rarg: enables, IPI with Pus1 (has input Pus1) PMID:15327771; IPI with Plagl1 (has input Plagl1) PMID:19389355; IPI with Ajuba PMID:20133701
- Rarres2: enables, IPI with Ccrl2 PMID:18794339
- Rasa1: enables, IPI with Dok1 (has input Dok1) PMID:9008161; IPI with Dok2 (has input Dok2) PMID:9697832
- Rasal3 (RAS protein activator like 3): enables, IPI with Ccdc88b (occurs in membrane) PMID:38200184
- Rasd1: enables, IPI with Nr2f6 PMID:21247419
- Rasgrf1: enables, IPI with Stmn3 PMID:17135267; IPI with UniProtKB:P01112 PMID:18454158; IPI with UniProtKB:P01112 PMID:19141281; IPI with App PMID:23719799
- Rasip1: enables, IPI with Arhgap29 PMID:21396893; IPI with Myh9 PMID:21396893
- Rasl10b: enables, IPI with UniProtKB:Q9ULU8 PMID:17984325
- Rasl11a: enables, IPI with UniProtKB:P25976 PMID:20168301
- Rasl11b: enables, IPI with Acvr2b (has input Acvr2b) PMID:15239668; IPI with Bmpr1a (has input Bmpr1a) PMID:15239668; IPI with Bmpr1b (has input Bmpr1b) PMID:15239668; IPI with Acvr1 (has input Acvr1) PMID:15239668; 1 more
- Rassf1: enables, IPI with Ecm2 PMID:17335777; IPI with Hras (has input Hras) PMID:18596699; IPI with Rab39b PMID:23294242; IPI with Rab39a PMID:23294242
- Rassf2: enables, IPI with Ikbkb (has input Ikbkb) PMID:22227519; IPI with PR:Q60680 (has input PR:Q60680) PMID:22227519
- Rassf5: enables, IPI with UniProtKB:P01112 PMID:11857081; IPI with UniProtKB:P62834 PMID:12845325; IPI with UniProtKB:P01112 PMID:16698549; IPI with UniProtKB:P62834 PMID:16698549; 9 more
- Rassf6: enables, IPI with Kras PMID:17404571; IPI with Moap1 PMID:17404571
- Raver2: enables, IPI with Ptbp1 (has input Ptbp1) PMID:16051233
- Rb1: enables, IPI with Cebpa (has input Cebpa) PMID:10082561; IPI with Usp4 PMID:11571651; IPI with Pax2 (has input Pax2) PMID:12200151; IPI with UniProtKB:Q155P7 PMID:14555653; 17 more
- Rb1cc1: enables, IPI with Ulk1 PMID:19258318; IPI with Atg13 PMID:19258318; IPI with Atg16l1 PMID:23262492; IPI with Atg16l1 PMID:23392225; 2 more
- Rbbp4: enables, IPI with Mta2 (has input Mta2) PMID:14645126; IPI with L3mbtl2 (has input L3mbtl2) PMID:22770845; IPI with Hdac2, Kdm1a, Lhx2 PMID:28053041; IPI with Pwwp2b PMID:34180153
- Rbbp5: enables, IPI with Ash2l (occurs in nucleus) PMID:17500065; IPI with Ash2l (occurs in nucleus) PMID:17825402; IPI with Ash2l (occurs in nucleus) PMID:21335234; IPI with Ash2l (occurs in nucleus) PMID:21448134; 5 more
- Rbbp7: enables, IPI with Hdac1 (has input Hdac1) PMID:11836251; IPI with Hdac2 (has input Hdac2) PMID:11836251; IPI with Mta1 (has input Mta1) PMID:11836251; IPI with PR:Q9ER74 (has input PR:Q9ER74) PMID:11836251; 3 more
- Rbck1: enables, IPI with Eya1 PMID:20956555; IPI with Rnf31 PMID:21455180; IPI with Rnf31 PMID:21455181; IPI with Rnf31 PMID:23942237
- Rbfox2: enables, IPI with Fyn (has input Fyn) PMID:9185665
- Rbfox3: enables, IPI with UniProtKB:Q16665 PMID:21871655; IPI with Hif1a PMID:21871655; IPI with Sfpq (has input Sfpq) PMID:21177649
- Rbl1: enables, IPI with Cebpa (has input Cebpa) PMID:10082561; IPI with Usp4 PMID:11571651; IPI with UniProtKB:Q155P7 PMID:14555653; IPI with Neurod1 (has input Neurod1) PMID:15701640; 1 more
- Rbl2 (RB transcriptional corepressor like 2): enables, IPI with Usp4 PMID:11571651; IPI with UniProtKB:Q155P7 PMID:14555653
- Rbm15: enables, IPI with Rbpj (has input Rbpj) PMID:17283045
- Rbm15b (RNA binding motif protein 15B): enables, IPI with Nxf1 PMID:19586903
- Rbm17: enables, IPI with Atxn1 (has input Atxn1) PMID:18337722
- Rbm39: enables, IPI with Rsrc1 PMID:15798186; IPI with Esr2 (has input Esr2) PMID:11704680; IPI with Jun PMID:11704680; IPI with Esr1 PMID:11704680
- Rbm44 (RNA binding motif protein 44): enables, IPI with Tex14 PMID:21364893
- Rbm46: enables, IPI with Meioc PMID:36001654; IPI with Ythdc2 PMID:36001654; IPI with Mov10 PMID:36001654; IPI with Pabpc1 PMID:36001654; 3 more
- Rbm47 (RNA binding motif protein 47): enables, IPI with Apobec1 (has input Apobec1) PMID:24916387; IPI with A1cf (has input A1cf) PMID:24916387
- Rbm7 (RNA binding motif protein 7): enables, IPI with UniProtKB:Q6NZY4 PMID:25525152
- Rbmxl1: enables, IPI with Safb PMID:19403048
- Rbp4: enables, IPI with Stra6 (has input Stra6) PMID:23105095; IPI with Ttr (has input Ttr) PMID:23105095; IPI with Stra6l (has input Stra6l) PMID:23105095
- Rbpj (recombination signal binding protein for immunoglobulin kappa J region): enables, IPI with Ptf1a PMID:11318877; IPI with Notch1 PMID:17210915; IPI with Smarcd3 PMID:17210915; IPI with Rbm15 (has input Rbm15) PMID:17283045; 9 more
- Rbx1: enables, IPI with Neurl1a (has input Neurl1a) PMID:14960280; IPI with PR:Q9D0S4 (has input PR:Q9D0S4) PMID:14960280; IPI with Vhl (has input Vhl) PMID:15601820; IPI with Cul7 (has input Cul7) PMID:16880526; 4 more
- Rc3h1: enables, IPI with Edc4 PMID:20639877; IPI with Edc4 (has input Edc4) PMID:23583643; IPI with Ago2 PMID:25697406
- Rc3h2: enables, IPI with Edc4 (has input Edc4) PMID:23583643
- Rcan1: enables, IPI with Ppp3ca PMID:12809556; IPI with Dyrk1a PMID:21965663; IPI with Fmr1 PMID:22863780
- Rcc1l: enables, IPI with Opa1 PMID:28746876
- Rcn2: enables, IPI with Stk40 PMID:20080709; IPI with Stk40 (has input Stk40) PMID:23043544
- Rcor1: enables, IPI with Hdac1 PMID:15907476; IPI with Kdm1a PMID:17392792; IPI with Gfi1 PMID:17707228; IPI with Nr4a2 PMID:19345186; 4 more
- Rcor2: enables, IPI with Rest (has input Rest) PMID:10734093; IPI with Hdac2 PMID:19424149; IPI with Gfi1b (has input Gfi1b) PMID:24843136; IPI with Gfi1 (has input Gfi1) PMID:24843136
- Rcor3: enables, IPI with Gfi1b (has input Gfi1b) PMID:24843136; IPI with Gfi1 (has input Gfi1) PMID:24843136
- Rd3: enables, IPI with Gucy2f PMID:21078983
- Rdx: enables, IPI with Spn (has input Spn) PMID:12068294; IPI with Icam2 (has input Icam2) PMID:12068294; IPI with Abcc2 (has input Abcc2) PMID:12068294; IPI with UniProtKB:Q96A23 PMID:12522145; 10 more
- Rec114: enables, IPI with Mei4 (has input Mei4) PMID:20551173; IPI with Mei4 PMID:20551173; IPI with Iho1 PMID:27723721; IPI with Mei4 PMID:30569039; 3 more
- Rec8: enables, IPI with Sycp3 (has input Sycp3) PMID:12759374; IPI with Smc1b (has input Smc1b) PMID:12759374; IPI with Smc3 (has input Smc3) PMID:12759374; IPI with Sycp3, Ewsr1, Sycp1, Prdm9 PMID:27932493; 2 more
- Reck (reversion-inducing-cysteine-rich protein with kazal motifs): enables, IPI with UniProtKB:O00755 PMID:30026314; IPI with UniProtKB:P56706 PMID:30026314
- Reep1: enables, IPI with Zfyve27 PMID:24668814; IPI with UniProtKB:Q5T4F4 PMID:24668814
- Reep5 (receptor accessory protein 5): enables, IPI with UniProtKB:Q6PST4 PMID:19665976; IPI with UniProtKB:Q8NHH9 PMID:19665976; IPI with UniProtKB:Q8WXF7 PMID:19665976; IPI with Zfyve27 PMID:24668814; 3 more
- Reep6 (receptor accessory protein 6): enables, IPI with PR:Q60870 (has input PR:Q60870) PMID:11591653; IPI with Arl6ip5 (has input Arl6ip5) PMID:11591653
- Rel: enables, IPI with Nfkb1 (has input Nfkb1) PMID:15220916; IPI with Nfkbib PMID:20740013; IPI with Peli1 (occurs in T cell; has input Peli1) PMID:21874024
- Rela: enables, IPI with Ep300 (has input Ep300) PMID:11567019; IPI with Snip1 (has input Snip1) PMID:11567019; IPI with Hdac1 (occurs in nucleus) PMID:11931769; IPI with Nfkbib PMID:12686541; 46 more
- Relb: enables, IPI with Nfkbid (occurs in thymocyte; has input Nfkbid) PMID:11931770; IPI with UniProtKB:P25963 (occurs in thymocyte) PMID:11931770; IPI with Nfkb2 PMID:20211142; IPI with Bmal1 PMID:22894897; 4 more
- Relch: enables, IPI with Rab11b PMID:29514919; IPI with Rab11a PMID:29514919; IPI with Osbp PMID:29514919
- Reln: enables, IPI with UniProtKB:P98155 PMID:10571241; IPI with Lrp8 PMID:10571241; IPI with UniProtKB:P98155 PMID:17548821; IPI with UniProtKB:Q14114 PMID:17548821; 2 more
- Reps1: enables, IPI with Ralbp1 PMID:9395447
- Rere: enables, IPI with Hdac1 (has input Hdac1) PMID:14645126; IPI with UniProtKB:Q09472 PMID:17150957; IPI with UniProtKB:Q13547 PMID:17150957
- Rest: enables, IPI with Rest PMID:10490617; IPI with Rcor2 (has input Rcor2) PMID:10734093; IPI with UniProtKB:Q71QF9 PMID:14645515; IPI with UniProtKB:Q96MT3 PMID:14645515; 3 more
- Ret: enables, IPI with Gfra3 (has input Gfra3) PMID:15204970; IPI with Shank3 (has input Shank3) PMID:15569713; IPI with Cblc (occurs in neuron) PMID:18753381; IPI with Cd2ap (occurs in neuron) PMID:18753381; 4 more
- Retreg1: enables, IPI with Canx (has input Canx) PMID:34338405; IPI with Gabarap (has input Gabarap) PMID:34338405
- Retreg3: enables, IPI with Canx (has input Canx) PMID:34338405
- Rev1: enables, IPI with UniProtKB:P12004 PMID:16857592; IPI with UniProtKB:Q6NZ36-1 PMID:22266823
- Rfc3: enables, IPI with Cntd1 PMID:32640224
- Rfc4: enables, IPI with Cntd1 PMID:32640224
- Rfk: enables, IPI with Tnfrsf1a (has input Tnfrsf1a) PMID:19641494; IPI with Tradd (has input Tradd) PMID:19641494
- Rfpl4: enables, IPI with Ccnb1 (has input Ccnb1) PMID:12525704; IPI with Ube2a (has input Ube2a) PMID:12525704
- Rfx3: enables, IPI with Rfx6 PMID:20148032
- Rfx4: enables, IPI with Psmd2 (has input Psmd2) PMID:18218630; IPI with Mlf2 (has input Mlf2) PMID:18218630; IPI with Gps2 (has input Gps2) PMID:18218630; IPI with Fbf1 (has input Fbf1) PMID:18218630; 1 more
- Rfx6: enables, IPI with Rfx3 PMID:20148032
- Rfxank: enables, IPI with UniProtKB:Q9UQL6 PMID:16236793
- Rgcc: enables, IPI with Cdk1 (has input Cdk1) PMID:11687586; IPI with Smad3 PMID:21990365
- Rgl3: enables, IPI with Rit1 (has input Rit1) PMID:10869344; IPI with Hras (has input Hras) PMID:10869344
- Rgma: enables, IPI with Bmp2 (has input Bmp2) PMID:15975920; IPI with Bmp4 (has input Bmp4) PMID:15975920
- Rgs10: enables, IPI with Dusp6 (has input Dusp6) PMID:15284227
- Rgs12: enables, IPI with UniProtKB:P15056 PMID:17380122; IPI with Map2k2 PMID:17380122
- Rgs13: enables, IPI with Tomm70a PMID:15102471
- Rgs14: enables, IPI with Rap2a PMID:10926822; IPI with Rabgef1 PMID:10926822
- Rgs16: enables, IPI with Gnao1 PMID:18434540
- Rgs17: enables, IPI with Hint1 PMID:31088288
- Rgs19 (regulator of G-protein signaling 19): enables, IPI with Gipc1 (has input Gipc1) PMID:9770488
- Rgs2: enables, IPI with Ppp1r9b (occurs in brain; has input Ppp1r9b) PMID:17464283; IPI with Fbxo44 (has input Fbxo44) PMID:25970626
- Rgs6: enables, IPI with Gpr158 (occurs in brain; has input Gpr158) PMID:22689652
- Rgs7: enables, IPI with Gpr179 (occurs in brain; has input Gpr179) PMID:22689652; IPI with Gpr158 (occurs in brain; has input Gpr158) PMID:22689652
- Rgs7bp (regulator of G-protein signalling 7 binding protein): enables, IPI with Rgs9 (has input Rgs9) PMID:15897264; IPI with Rgs7 (has input Rgs7) PMID:15897264; IPI with PR:Q9Z2H1 (has input PR:Q9Z2H1) PMID:15897264; IPI with Rgs6 (has input Rgs6) PMID:15897264
- Rgs9: enables, IPI with Gnb5 (has input Gnb5) PMID:23555598; IPI with Rgs9bp PMID:23555598
- Rgs9bp: enables, IPI with Rgs9 PMID:23555598; IPI with Gnb5 PMID:23555598
- Rhbdd1: enables, IPI with Pkd1 PMID:22795130; IPI with UniProtKB:P0CG48 PMID:22795130; IPI with UniProtKB:P55072 PMID:22795130; IPI with UniProtKB:Q6ISU1 PMID:22795130; 1 more
- Rhbdd3: enables, IPI with Tyrobp (has input Tyrobp) PMID:23610400
- Rhbdf2: enables, IPI with UniProtKB:P78536 PMID:22246777; IPI with Adam17 PMID:22246777; IPI with Adam17 PMID:22246778; IPI with PR:P78536 PMID:29897333; 2 more
- Rho: enables, IPI with Gnat1 (has input Gnat1) PMID:17881533; IPI with Ift20 (has input Ift20) PMID:21307337; IPI with Dnm1 (occurs in retina; has input Dnm1) PMID:23746204; IPI with Prcd PMID:27509380
- Rhoa: enables, IPI with Rtkn PMID:18448676; IPI with Iqgap1 (has input Iqgap1) PMID:18604197; IPI with UniProtKB:Q9BST9 PMID:18854161; IPI with Rtkn PMID:20348415; 8 more
- Rhob: enables, IPI with Cit (has input Cit) PMID:8543060; IPI with Arhgdig (has input Arhgdig) PMID:8939998
- Rhobtb1: enables, IPI with Lrrc41 (has input Lrrc41) PMID:22709582
- Rhobtb2: enables, IPI with Lrrc41 (has input Lrrc41) PMID:22709582
- Rhobtb3: enables, IPI with Lrrc41 (has input Lrrc41) PMID:22709582
- Rhoc: enables, IPI with Ripor2 PMID:27269051; IPI with Mcf2 (has input Mcf2) PMID:8464478; IPI with Ect2 (has input Ect2) PMID:8464478; IPI with Cit (has input Cit) PMID:8543060
- Rhod: enables, IPI with Diaph3 PMID:23034183
- Rhog: enables, IPI with Mcf2 PMID:8464478; IPI with Arhgdig (has input Arhgdig) PMID:8939998
- Rhoh: enables, IPI with Zap70 PMID:17028588; IPI with Syk PMID:19124738
- Rhoj: enables, IPI with PR:O88643 (has input PR:O88643) PMID:10967094; IPI with UniProtKB:O88643 PMID:10967094; IPI with Was PMID:10967094; IPI with Dock10 (has input Dock10) PMID:15710388
- Rhoq: enables, IPI with Cdc42ep1 (has input Cdc42ep1) PMID:10490598; IPI with Cdc42ep3 (has input Cdc42ep3) PMID:10490598; IPI with Cdc42ep4 (has input Cdc42ep4) PMID:10490598; IPI with Gopc PMID:11162552
- Rhox5: enables, IPI with UniProtKB:O00255 PMID:11500056
- Rhpn1: enables, IPI with Arhgef28 (has input Arhgef28) PMID:8571126
- Ric8a: enables, IPI with Adcy5 (has input Adcy5) PMID:17593019
- Rictor: enables, IPI with Mtor PMID:18566586; IPI with Mtor PMID:18664580; IPI with Mtor PMID:20801936; IPI with Rpl26 PMID:21045808; 7 more
- Rif1: enables, IPI with Nr0b1 PMID:17093407; IPI with Nanog PMID:17093407; IPI with Nr0b1 PMID:20362541; IPI with Trp53bp1 PMID:23306437; 7 more
- Rigi: enables, IPI with Ddx60 (has input Ddx60) PMID:21791617; IPI with Cbl (occurs in cytoplasm) PMID:23374343; IPI with Siglecg (occurs in cytoplasm) PMID:23374343
- Rilp: enables, IPI with Rab7 (has input Rab7) PMID:22275436; IPI with Rab34 (has input Rab34) PMID:22275436; IPI with Mreg (has input Mreg) PMID:22275436
- Rimbp3: enables, IPI with Hook1 (occurs in spermatid) PMID:19091768
- Rims1: enables, IPI with Rab3d (has input Rab3d) PMID:12578829; IPI with Rab10 (has input Rab10) PMID:12578829; IPI with Rab3c (has input Rab3c) PMID:12578829; IPI with Rab26 (has input Rab26) PMID:12578829; 5 more
- Rims2: enables, IPI with Rab3a (has input Rab3a) PMID:11056535; IPI with Rapgef4 (has input Rapgef4) PMID:12401793; IPI with Pclo (has input Pclo) PMID:12401793; IPI with Rab3c (has input Rab3c) PMID:12578829; 5 more
- Rin1: enables, IPI with Epha4 PMID:18723684
- Ring1: enables, IPI with Rybp PMID:10369680; IPI with Bmi1 PMID:16359901; IPI with Rnf2 (occurs in nucleus) PMID:16359901; IPI with Phc2 PMID:16359901; 6 more
- Rinl: enables, IPI with Musk (has input Musk) PMID:21419809
